Relations of Homo sapiens KLK8 in MSigDB transcription factor motif sets, through Pathway Commons

KLK8 has its expression controlled by HNF1A; SP1; VDR.